Organism: Danio rerio
Source: Gene Ontology annotations
Aspect: biological process
Evidence codes: IMP mutant phenotype

Genes annotated directly (1):
- sec24d (SEC24 homolog D, COPII coat complex component): acts upstream of or within, IMP PMID:20442775

GO term: extracellular matrix constituent secretion
The controlled release of molecules that form the extracellular matrix, including carbohydrates and glycoproteins by a cell.
Identifier: GO:0070278
Synonyms: ECM constituent secretion; ECM secretion
Parent terms: is a secretion by cell; part of extracellular matrix organization
